# Golgi vesicle transport

Organism: Xenopus tropicalis
Source: Gene Ontology annotations
Aspect: biological process
Evidence codes: IBA biological aspect of ancestor; IEA electronic annotation

The directed movement of substances into, out of or within the Golgi apparatus, mediated by vesicles.

Genes annotated directly: acts upstream of or within, IEA (9):
- stx10 (syntaxin 10)
- stx6 (syntaxin 6)
- trappc10 (trafficking protein particle complex subunit 10)
- trappc3 (trafficking protein particle complex subunit 3)
- trappc3l (trafficking protein particle complex subunit 3L)
- trappc5 (trafficking protein particle complex subunit 5)
- trappc6a (trafficking protein particle complex subunit 6A)
- trappc6b (trafficking protein particle complex subunit 6B)
- uso1 (USO1 vesicle transport factor)

Genes annotated directly: involved in, IBA (5):
- golga4 (golgin A4)
- LOC100485551 (protein spire homolog 1)
- mtrr (5-methyltetrahydrofolate-homocysteine methyltransferase reductase)
- spire1 (spire-type actin nucleation factor 1)
- spire2 (spire-type actin nucleation factor 2)

Further genes annotated to more specific terms (158):
acbd3, ap1ar, ap1g1, ap1g2, ap1m1, ap1m2, ap2m1, ap3d1, ap3m2, ap3s1, ap3s2, ap4m1, arcn1, arfgap2, arfgap3, arfgef2, arfrp1, atp9a, atp9b, bcap29, bcap31, bet1, bicd2, blzf1, bnip1,
ccdc93, cep19, cln3, cnih4, cog1, cog2, cog3, cog4, cog5, cog6, cog7, cog8, copa, copb1, copb2, cope, copg1, copg2, copz1, copz2, cplx3, cul3, cux1, dop1a, dop1b,
ergic1, ergic2, ergic3, exoc1, exoc2, exoc4, exoc5, exoc6, exoc6b, exoc8, gbf1, gcc2, gga1, gga3, golga5, golga7, golph3, golph3l, golt1b, gosr1, gosr2, gp25l, ier3ip1, kdelr1, kdelr2,
kdelr3, llgl1, llgl2, lman1, lman2, lman2l, LOC100491292, LOC116411584, mia2, mia3, mppe1, nbas, ndnfl1, nsf, pef1, phaf1, preb, prepl, rab14, rab34, rabggta, rabif, rer1, rint1, sar1a,
sar1b, scfd1, sec13, sec16b, sec22a, sec22b, sec22c, sec23a, sec23b, sec23ip, sec24a, sec24b, sec24c, sec24d, sec31a, sec31b, snx12, snx3, snx8, sorcs1, sorl1, sort1, spast, steep1, stx18,
stx5, stxbp5, stxbp5l, sys1, tbc1d20, tex261, tfg, tmed1, tmed10, tmed10l, tmed2, tmed4, tmed5, tmed7, tmed9, tmem115, trappc1, trappc2, trappc2l, trappc4, trip11, use1, vps52, vti1a, vti1b,
whamm, yif1b, yipf4, yipf5, yipf6, yipf7, ykt6, zw10

Identifier: GO:0048193
Parent terms: is a vesicle-mediated transport
Child terms with annotated genes: endoplasmic reticulum to Golgi vesicle-mediated transport (83); retrograde vesicle-mediated transport, Golgi to endoplasmic reticulum (29); intra-Golgi vesicle-mediated transport (24); post-Golgi vesicle-mediated transport (49); early endosome to Golgi transport (2); late endosome to Golgi transport (3); COPI-coated vesicle budding (3); Golgi vesicle budding (5); vesicle fusion with Golgi apparatus (7); recycling endosome to Golgi transport (1)
